Organism: Rattus norvegicus
Source: Gene Ontology annotations
Aspect: biological process
Evidence codes: IEA electronic annotation; ISO sequence orthology

Genes annotated directly (1):
- Glrx5 (glutaredoxin 5): involved in, IEA; ISO

GO term: sulfate ion homeostasis
Any process involved in the maintenance of an internal steady state of sulfate ions within an organism or cell.
Identifier: GO:0055063
Synonyms: sulfate homeostasis; sulphate ion homeostasis
Parent terms: is a inorganic ion homeostasis
